Organism: Rattus norvegicus
Source: Rat Genome Database, Mammalian Phenotype annotations

Genes whose perturbation gives this phenotype (3):
- Lepr (leptin receptor): PMID:10901178
- Ctns (cystinosin, lysosomal cystine transporter): PMID:35695380
- Mir542 (microRNA 542): PMID:32470449

Phenotype: renal tubule atrophy
acquired diminution of the size of the loops of Henle, the proximal convoluted tubule or the distal convoluted tubule associated with wasting as from death and reabsorption of cells, diminished cellular proliferation, decreased cellular volume, pressure, ischemia, malnutrition, reduced function or malfunction, or hormonal changes
Identifier: MP:0011346
Synonyms: atrophic renal tubules
Parent terms: is a abnormal renal tubule morphology; is a kidney atrophy
